microRNA set: DNA methylation-dependent heterochromatin formation (GO:0006346)
Species: Mus musculus
Database: miEAA, GO Annotations indirect mature

microRNAs (35):
mmu-miR-124-3p, mmu-miR-126a-3p, mmu-miR-136-5p, mmu-miR-143-3p, mmu-miR-143-5p, mmu-miR-148a-3p, mmu-miR-148b-3p, mmu-miR-152-3p, mmu-miR-17-5p, mmu-miR-181a-5p, mmu-miR-181b-5p, mmu-miR-181c-5p, mmu-miR-181d-5p, mmu-miR-29a-3p, mmu-miR-29b-3p, mmu-miR-3074-1-3p, mmu-miR-30e-5p, mmu-miR-324-3p, mmu-miR-329-3p, mmu-miR-340-5p, mmu-miR-361-5p, mmu-miR-362-3p, mmu-miR-370-3p, mmu-miR-377-3p, mmu-miR-466f-3p,
mmu-miR-466i-3p, mmu-miR-468-3p, mmu-miR-495-3p, mmu-miR-511-5p, mmu-miR-532-5p, mmu-miR-541-5p, mmu-miR-543-3p, mmu-miR-759, mmu-miR-7a-5p, mmu-miR-7b-5p
